D-glucosamine metabolic process
Mus musculus, Gene Ontology annotations

The chemical reactions and pathways involving glucosamine (2-amino-2-deoxyglucopyranose), an aminodeoxysugar that occurs in combined form in chitin.

Identifier: GO:0006041
Synonyms: chitosamine metabolic process; chitosamine metabolism; glucosamine metabolic process; glucosamine metabolism
Parent terms: is a amino sugar metabolic process
Child terms with annotated genes: D-glucosamine biosynthetic process (1); D-glucosamine catabolic process (2)
Aspect: biological process
Evidence codes: ISO sequence orthology

Genes annotated directly (3):
- Gnpnat1 (glucosamine-phosphate N-acetyltransferase 1): involved in, ISO
- Ogt (O-linked N-acetylglucosamine (GlcNAc) transferase (UDP-N-acetylglucosamine:polypeptide-N-acetylglucosaminyl transferase)): involved in, ISO
- Gnpda1 (glucosamine-6-phosphate deaminase 1): acts upstream of or within, ISO PMID:12965206

Further genes annotated to more specific terms (2):
Gfpt1, Gnpda2
